NAD(P)HX epimerase activity
Bos taurus, Gene Ontology annotations

Catalysis of the reactions: (6R)-NADHX = (6S)-NADHX and (6R)-NADPHX = (6S)-NADPHX.

Identifier: GO:0052856
Parent terms: is a racemase and epimerase activity
Aspect: molecular function
Evidence codes: IBA biological aspect of ancestor; IEA electronic annotation; ISS sequence or structural similarity

Genes annotated directly (2):
- NAXE (NAD(P)HX epimerase): enables, IEA; ISS; IBA
- YJEFN3 (YjeF N-terminal domain containing 3): enables, IBA
